# Testicular gonadoblastoma

Organism: Homo sapiens
Source: DisGeNET, all sources
Class: Neoplastic Process

Score 0.1 to 0.3 (12):
- NR0B1 (nuclear receptor subfamily 0 group B member 1)
- AR (androgen receptor)
- NR5A1 (nuclear receptor subfamily 5 group A member 1)
- GATA4 (GATA binding protein 4)
- MAP3K1 (mitogen-activated protein kinase kinase kinase 1)
- SOX9 (SRY-box transcription factor 9)
- SRY (sex determining region Y)
- VAMP7 (vesicle associated membrane protein 7)
- WT1 (WT1 transcription factor)
- ZFPM2 (zinc finger protein, FOG family member 2)
- WWOX (WW domain containing oxidoreductase)
- DMRT3 (doublesex and mab-3 related transcription factor 3)

UMLS: C1515283
